Integrin alphaIIb beta3 signaling
Homo sapiens, Harmonizome dataset Reactome Pathways

Link: http://www.reactome.org/PathwayBrowser/#/R-HSA-354192
Set type: pathway
Association: protein-pathway associations from curated pathways
Measurement: association by literature curation

Genes (27):
APBB1IP SHC1 PDPK1 CRK SYK FGB RAP1B RAPGEF3 BCAR1 SOS1 PTPN1 RASGRP1 GRB2 RAPGEF4 RAP1A AKT1 FN1 CSK PTK2 VWF ITGB3 SRC ITGA2B FGG FGA
RASGRP2 TLN1
